Set: SKPNDW
Species: Homo sapiens
Database: Harmonizome dataset DepMap CRISPR Gene Dependency
Description: Ewing Sarcoma cell line (Cancer Dependency Map)
Link: https://depmap.org/portal/cell_line/ACH-001193
Set type: cell line
Association: gene-cell line associations by sensitivity of cell line to gene knockdown
Measurement: relative cell proliferation

Genes (634):
ZNF597, CLEC4A, DNAH14, SAMD8, CETN2, OR2AG2, OR51A7, SLC38A11, C1orf185, DNAJC6, EFHC1, LPAR3, ATL1, EFCAB13, BCO2, GPR63, G6PC1, ZNF567, VEPH1, RMDN2, ZSCAN5A, TRIM49D1, ABCA5, NOSTRIN, ZNF484,
SEPTIN6, TAF4B, ING2, RAB3GAP2, RNF216, UPP2, CPXM2, NHLRC3, DYTN, POGLUT2, FABP7, TAS2R10, RRH, OR10A5, NIT2, MYLIP, OR52W1, MRAP2, TMEM45A, EFCAB11, OR9I1, TBATA, TMEM255A, SORBS2, OR52B6,
FBXO25, TGIF2LX, ZNF426, MARK4, OR5AK2, CRISP3, BCAP29, TRIM8, KLHL32, MNS1, PCDH12, TPH1, NR4A3, NWD2, OR4C11, SAGE1, CFAP70, AKR1C2, RFX2, RPRD1A, PHEX, CLGN, LRP2BP, SULT6B1, OR5H14,
ARAP2, TMTC2, ERF, ITCH, HSPA12A, ARMH1, LY6K, DENND5B, SLCO1B1, LMOD1, IL13RA2, RGS11, DEUP1, TLK1, RWDD2B, TRDN, TM4SF1, OCIAD1, KPNA3, MOB2, SCRN3, VAX1, CNPY1, DAZL, AEBP1,
PLS3, PODNL1, SPATA25, TINAG, PLEKHF2, STX3, TBC1D20, FLI1, TARM1, SGTA, NCOA1, GRXCR2, DRGX, TIA1, ZNF425, DYRK1A, MTF2, RALGAPA2, TMC5, MAEL, SH2D3A, PLXNB1, ZSWIM6, SPMIP3, OR10G8,
CRACR2B, FAM216B, VAPB, SCN7A, DPP4, PRAMEF14, ZNF101, OPALIN, DAPL1, HELB, ADAM15, OR52E2, OR5AS1, GLYATL3, ZNF404, SLC16A4, SCN3A, KISS1, GULP1, ITGB8, ATCAY, SPINK14, RALGPS1, ATG14, HPGDS,
CELF1, ICA1L, ADRA1B, FPGT, CEP295, NIBAN1, ADPRM, ENTREP1, NDFIP1, YIPF5, GZMA, TF, HSPH1, SEC31B, MST1R, ATG13, P3H4, TRIM49B, FABP3, ARMCX5, CAMTA1, POPDC1, ARHGAP6, CCNA1, PRMT2,
SUSD5, AXDND1, NPM2, DRC11, DSG4, POU2F1, RASAL1, HTRA2, RNF121, SLC12A5, FIMP1, HMOX1, OR4C13, FBXL4, PLVAP, LPCAT2, TMEM176A, ZNF286A, OR6K2, HSDL1, ZSWIM3, ZBED11, CPNE5, WDR76, TP53BP1,
ADGRG3, TAS2R46, RAB18, KRTAP12-3, AK8, MMD, TXNDC8, GALNT18, CGAS, CIMAP3, NEDD4, IL1A, STARD9, MLH3, PRR15, NHSL1, AMDHD1, ZNF230, IL12RB2, STK4, PHF1, OR8G5, RBP7, PROK1, RAB11FIP2,
HLA-DQA2, ZW10, LAIR2, HDLBP, FAM114A2, METTL18, GFRAL, RAD18, ZNF490, OR5B17, IQCB1, ACYP1, ZPLD1, NDUFA12, REP15, LGALS13, RPS6KB1, C2orf42, CCDC69, CCKBR, CCDC148, C2orf76, PPP1CC, LRRC27, USH2A,
SLC5A5, RAB1A, NPY1R, CCR4, SIRT4, CACNG3, MGP, CIMIP1, TBKBP1, CFDP1, PPP1R21, FAM161A, CFAP100, SEC24A, OR6B3, RAB21, NIM1K, FSIP1, AIMP1, CELF5, GFY, VWC2L, PSEN1, ZNF585A, FNDC11,
YIPF1, ACTR3C, RGS2, IL20RA, CCNL2, MFAP3, LRBA, OSTF1, CA12, BICD1, LIN9, PGBD1, GPRC6A, OPTC, RPL3L, CAPN2, NECAP1, ECM2, DNAJC30, NEK5, CD1A, HOOK1, KLHL24, PPFIA2, GTF2A1L,
PRR19, RAD21L1, HSPA4L, TRA2A, AGBL3, DUS4L, OR8B12, PER3, ZIK1, TULP2, GBP5, UBE2J2, CCDC160, PLCE1, LRRC39, TANK, BAG5, HIF3A, JTB, EFCAB7, STK17B, LGALS2, ZNF841, RNASE13, RFC1,
PLA1A, DDX43, CD9, OR10J1, GBE1, SFT2D1, CENPO, STPG1, PLOD3, TNFRSF10A, CSPG5, SYTL2, SANBR, CTSC, NXPE2, HESX1, CLPB, RALB, PHF20L1, PCDH20, BEX4, FAM111A, GIMAP2, MAN1C1, MS4A5,
ENPP3, RCN2, OXR1, CLDN8, ZFAND1, HAS3, SUGCT, ZPBP2, PRSS36, ARSK, CLCN1, CALML5, AFG1L, HYLS1, ZSCAN29, CFAP276, TSHB, IL18, CFAP221, DCLK3, STPG2, INPP5F, HIPK1, IFIT1, SEMG1,
TMEM178A, MOCOS, COG6, AGPAT5, WDR17, HBP1, KDELR3, N4BP2L2, ACSL5, PSMA8, CDK15, GTSF1, BOLL, PCBD2, CXCR2, L3MBTL1, S1PR5, ABITRAM, AGMAT, DIO2, MTMR9, MARCHF9, CDKAL1, THUMPD3, BSDC1,
ADIPOR1, LRRC42, EED, ZNF629, SLC6A15, MPZ, CLCN7, SEMA4G, ATP8A2, OR10G4, PROX2, ZRANB3, KCNE3, DUSP19, CYP4X1, KRTAP19-2, ZNF549, INSYN2A, PHKG2, NF1, ATXN3, APCDD1, OOSP2, KRTAP5-5, CRP,
COG7, SPRED2, IGFLR1, MEIOC, SPATA31E1, PATE4, PLD5, MBD6, CCDC62, GNAI1, ZNF554, NGEF, DLX3, ST8SIA5, CYTH1, ATP2A1, RUBCNL, PON1, AP1S3, RAB11A, TMLHE, ELOVL7, RBM12, CDKL3, OSBPL10,
RECQL, FBXL2, OR4D2, CCDC152, DENND10, FOXN2, NGF, OR5A2, RFTN2, VPS53, ZDHHC7, PTAR1, PTER, KLHL9, OR1I1, GALNT12, DEAF1, RNF10, SALL2, M1AP, IFT88, HHLA2, SLFN12, PTTG2, CEP126,
PDZD4, ERAP1, ASB17, PANK1, STK39, ARMCX2, HR, GPBP1L1, CSNK1G2, ENTPD7, ST6GALNAC2, PHKA2, TCN2, MYO1F, ZFYVE27, PLEKHA8, TMEM167A, HDAC8, OR8K5, TSFM, DUSP14, RSPH6A, CDK5RAP1, KCNH7, PIK3R3,
ESD, C3orf18, KPNA4, BTG4, CCDC33, TMEM176B, OR5M9, RMDN3, EVI5, DIPK1A, MMP7, GAL3ST4, HMGCS2, SEPTIN4, GP1BA, SLC44A3, COG2, CCDC47, EPC1, KRT81, MEX3A, MIMS1, SAXO1, PRKAG3, SCNM1,
BTD, CYP2B6, TRPV1, EDEM2, NAA38, OR13H1, TDRD5, MCCD1, DKK1, NPY2R, CCDC30, PLPP4, NAGA, GJA8, RHOT1, FAM76B, CHRNE, GDPD1, SPOPL, CACNB3, RBIS, CD200R1L, FAM186A, IER3IP1, ZNF586,
TYW5, HS3ST4, OR1J2, SPMAP1, PPP3CB, LYRM2, EPHA6, FEV, KCTD11, SEC22A, PACRGL, FCGR2B, ARSH, CYP3A43, PAQR9, ACTR3B, GSDMC, BCHE, NFKBIE, TATDN2, FKBP7, PTPN4, OTOR, HOXC9, POLB,
SPAG8, TMEM61, ZNF266, TAX1BP3, SIRT5, DIP2B, MPIG6B, GET4, CCDC126, CCL14, RASD2, FKBP11, ZEB2, CD300LG, BHMT, ARHGEF16, CD38, PTPRM, DAAM1, CALHM2, C8orf74, GSTA5, KLHL41, E2F1, MAPKAP1,
TAS2R14, NT5C2, NAA30, CCDC190, MUC16, CADPS, ITGA11, FOXRED2, PGBDF, GSTM2, PPIH, USP19, TRAPPC13, IL23A, EMC2, IDNK, AKIRIN1, PLXDC1, C18ORF21, CYB561, BTBD9, H1-2, SLC35F2, LARP6, AP3D1,
CLDN19, ZMYM1, ACSL3, B2M, OTUD6A, STX12, COG4, C11orf65, CDKN3
